# G protein-coupled receptor signaling pathway

Organism: Homo sapiens
Source: Gene Ontology annotations
Aspect: biological process
Evidence codes: EXP inferred from experiment; IBA biological aspect of ancestor; IC inferred by curator; IDA direct assay; IEA electronic annotation; IGI genetic interaction; IKR key residues; IMP mutant phenotype; IPI physical interaction; ISS sequence or structural similarity; NAS non-traceable author statement; TAS traceable author statement

The series of molecular signals initiated by a ligand binding to its receptor, in which the activated receptor promotes the exchange of GDP for GTP on the alpha-subunit of an associated heterotrimeric G-protein complex. The GTP-bound activated alpha-G-protein then dissociates from the beta- and gamma-subunits to further transmit the signal within the cell. The pathway begins with receptor-ligand interaction, and ends with regulation of a downstream cellular process. The pathway can start from the plasma membrane, Golgi or nuclear membrane.

Genes annotated directly (304):
- GPR18: involved in, NAS PMID:9205118; IEA; IBA
- PREX2: acts upstream of or within, IDA PMID:15304343 | involved in, IBA
- CELSR3: involved in, TAS PMID:15203201; IEA
- GPR55: involved in, IMP PMID:32917725; TAS PMID:9931487; IEA; IBA
- INPP5K: involved in, ISS; IEA
- AREG: involved in, IDA PMID:12743035
- CCR5: involved in, TAS PMID:10393923; IMP PMID:19523456; IEA
- PRLH: involved in, IBA; IEA
- GPR12 (G protein-coupled receptor 12): involved in, TAS PMID:8530049; IEA
- GPR151: involved in, IMP PMID:31119277; IEA; IBA
- HTR4: involved in, TAS PMID:9351641; IEA; ISS (part of mucus secretion); ISS (part of large intestinal transit)
- NPY2R: involved in, IDA PMID:36525977; IDA PMID:7592910; IEA
- NMUR2: involved in, IDA PMID:11010960; IEA
- PYY: involved in, IDA PMID:36525977; IDA PMID:7592910
- OR10J1 (olfactory receptor family 10 subfamily J member 1): involved in, TAS PMID:1370859; IEA
- OPRM1: involved in, IDA PMID:20214800; IEA
- CXCL9 (C-X-C motif chemokine ligand 9): involved in, TAS PMID:10903763
- S1PR2: acts upstream of or within, IDA PMID:29453251 | involved in, TAS PMID:10617617; IEA
- TSHR: involved in, TAS PMID:8552586; IEA
- ADGRG7: involved in, TAS PMID:15203201; IEA; IBA
- PDC: involved in, TAS PMID:7961975
- OPN3 (opsin 3): involved in, TAS PMID:10234000; IEA; IBA
- PTH: involved in, IDA PMID:35932760; TAS PMID:7797535
- ADGRG3: involved in, IDA PMID:22575658; IEA; IBA
- PIK3R6: involved in, EXP PMID:10358071; ISS; IBA; IEA
- DEFB1: involved in, TAS PMID:10521347
- APLP2: involved in, NAS PMID:8220435
- GPR171: involved in, NAS PMID:9370294; IEA; ISS; IBA
- CCRL2: involved in, TAS PMID:9473515; IEA
- GNB5: involved in, IDA PMID:10521509
- PTGER1: involved in, TAS PMID:8253813; IEA
- ADRA1A (adrenoceptor alpha 1A): involved in, TAS PMID:10860850; IEA
- GNA12: involved in, TAS PMID:8290554; IEA
- CCL5: involved in, IDA PMID:17001303; IDA PMID:23979485
- TAAR9: involved in, TAS PMID:15718104; IEA; IBA
- CCR9: involved in, TAS PMID:10544196; IEA
- ADRA2B: involved in, IDA (has input EGFR) PMID:17215105; IEA
- ADGRA3: involved in, TAS PMID:15203201; IEA
- ADGRB3 (adhesion G protein-coupled receptor B3): involved in, TAS PMID:15203201; IEA; IBA
- OR1D2 (olfactory receptor family 1 subfamily D member 2): involved in, IDA PMID:16820410; IEA
- ADGRL3: involved in, NAS PMID:10994649; TAS PMID:15203201; IEA; IBA
- GNG8: involved in, NAS PMID:10819326; IEA; IBA
- APOC3 (apolipoprotein C3): involved in, IDA PMID:16443932
- GPR139: acts upstream of or within, IDA PMID:15845401 | involved in, IEA
- ADGRE5: involved in, TAS PMID:8955192; IEA; IBA
- CALM1 (calmodulin 1): involved in, TAS PMID:10899953
- RIC8A (RIC8 guanine nucleotide exchange factor A): involved in, ISS; IBA; IEA
- RGS19: involved in, TAS PMID:8524874; TAS
- PTGDR: involved in, NAS PMID:7642548; IEA
- MAS1: involved in, TAS PMID:3419518; IEA; IBA
- ADGRF1 (adhesion G protein-coupled receptor F1): involved in, TAS PMID:15203201; IEA
- ADRA1B: involved in, TAS PMID:2154750; IEA
- TULP3: involved in, NAS PMID:11375483
- CASR: involved in, IMP PMID:17555508; IMP PMID:19789209; IMP PMID:21566075; IMP PMID:22789683; 12 more
- C5: involved in, TAS PMID:8898085
- ARHGEF12: acts upstream of or within, IDA PMID:15755723 | involved in, IEA; IBA
- NPFFR2: involved in, TAS PMID:10079187; IEA
- PTGDR2 (prostaglandin D2 receptor 2): involved in, IDA PMID:11208866; TAS PMID:9973380; IEA
- CCL25 (C-C motif chemokine ligand 25): involved in, TAS PMID:10544196; IDA (occurs in T cell) PMID:18308860
- RXFP3: involved in, TAS PMID:10806363; IEA
- LPAR1: involved in, IDA PMID:19306925; TAS PMID:8922387; IEA
- LTB4R: involved in, TAS PMID:9177352; IEA
- C3AR1: involved in, TAS PMID:8898085; IEA
- RRH: involved in, TAS PMID:9275222; IEA; IBA
- CGA (glycoprotein hormones, alpha polypeptide): involved in, IDA PMID:24692546; NAS PMID:35002517; IBA
- ACKR4: involved in, TAS PMID:10734104; IEA
- CXCR6: involved in, TAS PMID:9166430; IEA
- GNAQ (G protein subunit alpha q): involved in, IDA PMID:34556863; IEA
- GNAZ (G protein subunit alpha z): involved in, TAS PMID:3129724; IEA
- OR1D5: involved in, TAS PMID:1315913; IEA
- ADGRF3: involved in, TAS PMID:15203201; IEA
- TAAR1: involved in, IDA PMID:11723224; TAS PMID:15718104; IEA; IBA
- DEFB4A: involved in, TAS PMID:10521347
- MCHR2 (melanin concentrating hormone receptor 2): involved in, IDA PMID:38710677; IEA
- CXCL12: involved in, TAS PMID:8752280
- MCHR1: involved in, TAS PMID:10421368; IEA
- GNAT2: involved in, NAS PMID:2534964; IEA
- RGS11: involved in, TAS; IEA; IBA
- ADRA2C: involved in, IDA (has input EGFR) PMID:17215105; IEA
- F2R: involved in, IEA; ISS
- GHSR: involved in, IDA PMID:8688086; IEA; IBA
- RAPGEFL1 (Rap guanine nucleotide exchange factor like 1): involved in, TAS PMID:9582122
- RGR: involved in, TAS PMID:8641686; IEA; IBA
- GPR65 (G protein-coupled receptor 65): involved in, IDA PMID:15618224; IEA
- PTH1R: involved in, IDA PMID:27160269; TAS PMID:9745456; IEA
- KISS1R: involved in, NAS PMID:11387329; IEA
- OR1D4: involved in, TAS PMID:8004088; IEA
- P2RY14: involved in, NAS PMID:10753868; IEA; IBA
- GNB2: involved in, TAS PMID:7649993; IBA
- GPR39: involved in, TAS PMID:9441746; IEA
- AKT1: involved in, TAS PMID:10570282
- TAAR5: involved in, TAS PMID:15718104; IEA; IBA
- NMU: involved in, TAS PMID:10811630
- TAS2R16: involved in, IC PMID:16720576; IEA
- ADGRL2: involved in, NAS PMID:10030676; TAS PMID:15203201; IEA; IBA
- ADGRB1: involved in, TAS PMID:15203201; IEA; IBA
- GNB1: involved in, NAS PMID:35501348; IBA
- FFAR2: involved in, IDA PMID:12496283; IDA PMID:18801738; IDA PMID:23589301; IEA; 1 more
- GPRC5C: involved in, TAS PMID:10783259; IEA
- HTR1A: involved in, TAS PMID:1330092; IMP PMID:22957663; IEA
- PTAFR: involved in, TAS PMID:10601267; IEA; IBA
- GPR75: involved in, IEA; ISS; IBA
- TBXA2R: involved in, TAS PMID:1825698; IEA
- S1PR3: involved in, TAS PMID:10617617; IEA
- ADGRG1: involved in, TAS PMID:10049584; TAS PMID:15004227; IEA; IBA
- GPR35: involved in, IDA PMID:16754668; TAS PMID:9479505; IEA; IBA
- APOA1: involved in, IDA PMID:16443932
- AGT: involved in, IDA PMID:10406457
- ARHGEF11: acts upstream of or within, IDA PMID:15755723 | involved in, TAS PMID:10026210; IEA; IBA
- CMKLR1: involved in, IDA PMID:14530373; IDA PMID:27716822; TAS PMID:9425281; NAS PMID:9603476; 1 more
- P2RY1: involved in, IEA; ISS
- GPR88: involved in, NAS PMID:11056049; IDA PMID:35501348; NAS PMID:35501348; IEA; 1 more
- CXCR5: involved in, TAS PMID:1425907; IEA
- DRD3: involved in, IDA PMID:7911712; IEA
- ABCA1: involved in, IMP PMID:16443932
- CELSR2: involved in, NAS PMID:10907856; IEA
- FCN1: involved in, IDA PMID:21037097
- GPR176 (G protein-coupled receptor 176): involved in, TAS PMID:7893747; IEA; ISS
- ADGRE4P: involved in, TAS PMID:15203201; IEA; IBA
- TAFA5: acts upstream of or within, IDA PMID:29453251 | involved in, IBA
- APELA: involved in, IDA PMID:35817871
- ADGRG2 (adhesion G protein-coupled receptor G2): involved in, TAS PMID:9150425; IEA; IBA
- SSTR4: involved in, TAS PMID:9892014; IEA
- CCL2: involved in, TAS PMID:10542238
- SSTR5: involved in, TAS PMID:9892014; IEA
- CARTPT: involved in, IEA; IBA; ISS PMID:15908120
- GIPC1: involved in, NAS PMID:9770488
- NMBR: involved in, TAS PMID:1655761; IEA; IBA
- BDKRB2: involved in, TAS PMID:1314587; IEA; IBA
- VIP (vasoactive intestinal peptide): involved in, TAS PMID:10096039
- CALM3: involved in, TAS PMID:10899953
- CCR8: involved in, IDA PMID:38040762; TAS PMID:8816377; IEA
- INS: involved in, IDA PMID:9092559
- ADGRA1: involved in, TAS PMID:15203201; IEA
- CMKLR2: involved in, TAS PMID:7851889; IEA
- AVPR1B: involved in, TAS PMID:10858434; IDA PMID:15528211; IEA; IBA
- APP: involved in, IDA (part of cellular response to amyloid-beta; occurs in monocyte; part of calcium-mediated signaling; part of cellular response to toxic substance) PMID:11160457; IGI with FPR2 (part of cellular response to amyloid-beta; occurs in monocyte; part of calcium-mediated signaling; positively regulates monocyte chemotaxis) PMID:11160457
- SCTR: involved in, IDA PMID:7612008; IEA
- EDNRA: involved in, NAS PMID:8611157; IEA
- GPR19: involved in, IDA PMID:37923782; TAS PMID:8830667; IEA; IBA
- NPY: involved in, IDA PMID:1321422; IDA PMID:7592910
- GPR42: involved in, NAS PMID:19630535
- FPR2: involved in, IGI with APP (part of cellular response to amyloid-beta; occurs in monocyte; part of calcium-mediated signaling; positively regulates monocyte chemotaxis) PMID:11160457; NAS PMID:11316806; TAS PMID:9054386; IEA
- HCAR3: involved in, TAS PMID:7505609; IEA; IBA
- GHRL: involved in, TAS PMID:16511605; IEA; ISS PMID:10604470
- GPR17: involved in, TAS PMID:8558062; IEA; IBA
- GPR15LG: involved in, IDA PMID:28900043; IDA PMID:28936214
- CHRM2: involved in, TAS PMID:9603968; IEA
- ADGRD2 (adhesion G protein-coupled receptor D2): involved in, TAS PMID:15203201; IEA; IBA
- BAIAP3: acts upstream of or within, IPI with ADGRB1 PMID:9790924
- CX3CL1: involved in, ISS (occurs in aortic smooth muscle cell)
- GNAI2: involved in, TAS PMID:8587610; IEA
- FFAR3: involved in, IDA PMID:12496283; IDA PMID:18801738; IEA; IBA
- MAS1L: involved in, NAS PMID:1723144; IEA; IBA
- SUCNR1: involved in, IDA PMID:18820681; IDA PMID:23770096; IDA PMID:34133934; IEA; 1 more
- ADGRF4: involved in, TAS PMID:15203201; IEA
- APLNR: involved in, IDA PMID:35817871; TAS PMID:9792798; IEA; IBA
- TAS2R43: involved in, IC PMID:16720576; IEA
- GPR4 (G protein-coupled receptor 4): involved in, TAS PMID:7498459; IEA
- CXCL10: involved in, IMP PMID:12782716
- CCKBR: involved in, IDA PMID:34556863; IEA
- ADGRE3: involved in, TAS PMID:15203201; IEA; IBA
- GPR32: involved in, TAS PMID:9653656; IEA
- PROK2: involved in, NAS PMID:11259612
- CXCL1 (C-X-C motif chemokine ligand 1): involved in, TAS PMID:10820279
- PTGER3: involved in, TAS PMID:8307176; IEA
- VIPR1 (vasoactive intestinal peptide receptor 1): involved in, TAS PMID:8179610; IEA
- LHCGR: involved in, TAS PMID:9626653; IEA
- TAC1: involved in, IDA PMID:11279104; ISS
- RGS16: involved in, TAS; ISS; IEA
- TAS1R3: involved in, IC PMID:16720576; IEA
- GPR158: involved in, IDA PMID:31189666; IEA
- RASD1: involved in, TAS PMID:10840027
- ADGRF5: involved in, TAS PMID:15203201; IEA
- ADGRV1 (adhesion G protein-coupled receptor V1): involved in, TAS PMID:15203201; IEA; ISS
- ADGRA2: involved in, TAS PMID:15203201; IEA
- CCL21: involved in, IDA (occurs in T cell) PMID:18308860
- HTR1E: involved in, TAS PMID:1608964; IEA
- CD3E: involved in, TAS PMID:8530500
- HTR5A: involved in, TAS PMID:7988681; IEA
- PTGER2: involved in, TAS PMID:10462542; IEA
- ADGRG4: involved in, TAS PMID:15203201; IEA; IBA
- P2RY12: involved in, IDA PMID:11104774; IEA; IBA
- PTH2R: involved in, TAS PMID:7797535; IEA
- GPR52: involved in, TAS PMID:9931487; IEA; IBA
- ADGRL4: involved in, TAS PMID:15203201; IEA; IBA
- CALM2: involved in, TAS PMID:10899953
- AKAP12: involved in, TAS PMID:10858453
- CHRM3: involved in, TAS PMID:9603968; IEA
- NPY4R: involved in, IDA PMID:7592911; IEA
- GRPR: involved in, TAS PMID:1655761; IEA; IBA
- PIK3R5: involved in, EXP PMID:10358071; ISS; IBA
- NPB: involved in, IDA PMID:12118011; IBA
- GNGT2: involved in, NAS PMID:9286705; IEA; IBA
- HTR2B: involved in, IMP PMID:15625277; IEA
- GPR68: involved in, TAS PMID:8661159; IEA
- GPR31: involved in, IDA PMID:21712392; IDA PMID:31119277; TAS PMID:9205127; IEA; 1 more
- SST: involved in, TAS PMID:8405411
- GPR6: involved in, TAS PMID:7832990; IEA
- FFAR1: involved in, TAS PMID:9344866; IEA; IBA
- OPRD1: involved in, IDA PMID:16325578; IEA
- NPBWR2: involved in, IDA PMID:12401809; IEA
- PIK3CB: involved in, TAS PMID:10570282; TAS PMID:21321382
- ADGRG5: involved in, TAS PMID:15203201; IEA; IBA
- CXCR4: involved in, IDA PMID:10644702; IEA
- PIK3CG: involved in, EXP PMID:10358071; IDA PMID:12507995; TAS PMID:7624799
- TSHB: involved in, TAS PMID:2792087; IBA
- XCR1: involved in, TAS PMID:10679309; IEA
- CNGB1: involved in, ISS (occurs in olfactory epithelial cell; part of detection of chemical stimulus involved in sensory perception of smell); IEA
- CXCR1: involved in, NAS PMID:37433790; TAS PMID:8381837; IEA
- LGR5: involved in, TAS PMID:9642114; IEA
- RHO: involved in, IMP PMID:2218504; TAS PMID:2218504; IEA; IBA
- BCAR1: involved in, NAS PMID:10092204; ISS
- S1PR4: involved in, IDA PMID:9790765; IEA
- PLPPR4: acts upstream of, ISS | involved in, TAS
- GABBR2: involved in, TAS PMID:9872316; IEA
- ADGRB2: involved in, TAS PMID:15203201; IDA PMID:28891236; IEA; IBA
- GNAI1: involved in, IDA PMID:34239069; NAS PMID:35501348; IEA; ISS
- ADGRG6 (adhesion G protein-coupled receptor G6): involved in, TAS PMID:15203201; IEA
- GPR83: involved in, IEA; ISS
- APOE: involved in, IDA PMID:16443932
- CXCR3: involved in, IMP PMID:12782716; IEA
- TAS2R14 (taste 2 receptor member 14): involved in, IC PMID:16720576; IEA
- MC2R: involved in, TAS PMID:1325670; IEA
- QRFPR: involved in, IDA PMID:12960173; IEA; IBA
- GRM1 (glutamate metabotropic receptor 1): involved in, IMP PMID:28886343; TAS PMID:7476890; IEA
- GAST: involved in, IDA PMID:34556863; IBA; IEA
- ITPR3: involved in, ISS
- FPR1: involved in, TAS PMID:10823817; IEA
- GPR143: involved in, IMP PMID:18828673; IEA; IBA
- LPAR2: involved in, TAS PMID:9525886; IDA PMID:9804623; IEA
- ADRA1D (adrenoceptor alpha 1D): involved in, TAS PMID:1656955; IEA
- PMCH: involved in, IDA PMID:38710677
- GPR37: involved in, TAS PMID:9144577; IEA
- ADGRE2: involved in, TAS PMID:15203201; IEA; IBA
- ADGRF2P: involved in, TAS PMID:15203201; IEA
- GPR87: involved in, IDA PMID:17905198; IEA; IBA
- NPBWR1: involved in, IDA PMID:12401809; IEA
- RGS7: involved in, IDA PMID:31189666; TAS; IEA; IBA
- DGKQ: involved in, IDA (part of epidermal growth factor receptor signaling pathway) PMID:22732145
- PTHLH: involved in, IDA PMID:35932760
- C3: involved in, TAS PMID:9164946
- NPW: involved in, IDA PMID:12401809; IBA; IEA
- GPR25: involved in, TAS PMID:9020062; IEA; IBA
- AGTR2: involved in, IC PMID:10406457; IEA; IBA
- TAAR2: involved in, TAS PMID:15718104; IEA; IBA
- GNG5: involved in, NAS PMID:20277477; IEA; IBA
- GPR34: involved in, TAS PMID:10036181; IEA; IBA
- RAPGEF4: involved in, TAS PMID:9856955; IEA
- INSR (insulin receptor): involved in, IDA PMID:9092559
- GNRHR: involved in, TAS PMID:8386108; IEA; IBA
- AVPR1A: involved in, TAS PMID:10858434; IDA PMID:9322919; IEA; IBA
- CXCL8: involved in, NAS PMID:37433790; TAS PMID:8381837
- GNB3: involved in, TAS PMID:2107550; IBA
- PTPN6 (protein tyrosine phosphatase non-receptor type 6): involved in, TAS PMID:7781604
- ADORA2B: involved in, TAS PMID:7558011; IEA
- AKR1C2: involved in, IDA PMID:18508192
- FRS2: involved in, TAS PMID:9660748
- RGS1: involved in, IDA PMID:10480894; TAS
- FSHB: involved in, IDA PMID:24692546; NAS PMID:35002517
- ADGRD1: involved in, TAS PMID:15203201; IDA PMID:22025619; IEA
- F2RL1: involved in, IMP PMID:28445455; TAS PMID:7556175; IEA; IBA
- PTGFR: involved in, TAS PMID:8300593; IEA
- AKR1C3: involved in, IDA PMID:18508192
- GPR183: involved in, IDA PMID:18628402; IDA PMID:21673108; IDA PMID:22875855; IDA PMID:22930711; 3 more
- PRLHR: involved in, TAS PMID:8666380; IEA
- RIC8B: involved in, ISS; IBA
- TAAR8: involved in, TAS PMID:15718104; IEA; IBA
- TAS1R2: involved in, IC PMID:16720576; IEA
- GPSM2: involved in, TAS PMID:8973305
- P2RY11 (purinergic receptor P2Y11): involved in, IDA PMID:18048695; IEA; IBA
- GPR50: involved in, TAS PMID:8647286; IEA; IBA
- CHRM1: involved in, TAS PMID:7925360; IEA
- EDN1: involved in, IDA PMID:17078114
- RGS6: involved in, TAS; IEA; IBA
- GPER1 (G protein-coupled estrogen receptor 1): involved in, IMP PMID:23840305; TAS PMID:8920907; IEA; IBA
- HRH1: involved in, IDA (part of cellular response to histamine) PMID:33828102; IDA (part of cellular response to histamine) PMID:8280179; IEA; ISS
- CCR7: involved in, TAS PMID:16621978; IEA
- CX3CR1: involved in, TAS PMID:10754298; IEA
- UCN: involved in, TAS PMID:8612563
- NPY5R: involved in, TAS PMID:8824284; IEA
- TAAR6: involved in, TAS PMID:15718104; IEA; IBA
- ADRA2A: involved in, IDA PMID:17215105; IDA PMID:17655843; IEA; ISS PMID:19965390
- TRHR: involved in, TAS PMID:8395824; IEA
- ADGRL1: involved in, TAS PMID:15203201; IEA; IBA
- OXGR1: involved in, TAS PMID:12098360; IEA; IBA
- RAPGEF2: involved in, IDA PMID:23800469; IEA
- GNGT1: involved in, NAS PMID:35501348; IEA; ISS; IBA
- CXCR2: involved in, NAS PMID:37433790; IEA
- LANCL1 (LanC like glutathione S-transferase 1): involved in, TAS PMID:9512664
- AKAP13: involved in, IDA PMID:11546812
- GCG: involved in, TAS PMID:7929237; TAS PMID:9990065
- PLCB3: involved in, TAS; IBA; IEA
- ADGRE1: involved in, TAS PMID:7601460; IEA; IBA
- OPN1MW: involved in, TAS PMID:2937147; IEA; IBA
- CCL23: involved in, TAS PMID:9886417
- NMUR1 (neuromedin U receptor 1): involved in, TAS PMID:9782091; IEA
- CCR10: involved in, TAS PMID:7851889; IEA
- NTSR1: involved in, TAS PMID:8381365; IEA
- AGTR1: involved in, IDA PMID:1378723; IEA
- S1PR1: involved in, TAS PMID:8626678; IEA
- GPR15 (G protein-coupled receptor 15): involved in, IDA PMID:28900043; IDA PMID:28936214; IEA; IBA
- CAV2: involved in, IDA PMID:8552590
- FSHR: involved in, IDA PMID:24692546; NAS PMID:35002517; IEA

Genes annotated directly: involved in, IEA (560):
A0A2R8Y5I8, ACKR2, ACKR3, ADCYAP1R1, ADORA2A, ADORA3, ADRB1, ADRB2, ADRB3, C5AR1, C5AR2, CALCR, CALCRL, CCR1, CCR2, CCR3, CCR4, CCR6, CELSR1, CHRM4, CHRM5, CNR1, CNR2, CRCP, CRHR1,
CRHR2, CYSLTR1, CYSLTR2, DRD1, DRD2, DRD4, DRD5, EDNRB, F2, FPR3, GABBR1, GABRB1, GALR1, GALR2, GALR3, GCGR, GHRHR, GIPR, GLP1R, GLP2R, GNA11, GNA13, GNA14, GNA15, GNAI3,
GNAL, GNAO1, GNAT1, GNAT3, GPBAR1, GPR101, GPR119, GPR132, GPR146, GPR148, GPR149, GPR153, GPR156, GPR157, GPR161, GPR162, GPR173, GPR179, GPR180, GPR26, GPR27, GPR3, GPR32P1, GPR33, GPR37L1,
GPR61, GPR62, GPR78, GPR82, GPR84, GPR85, GPRC5A, GPRC5B, GPRC5D, GPRC6A, GRM2, GRM3, GRM4, GRM5, GRM6, GRM7, GRM8, HCRTR1, HCRTR2, HRH2, HRH3, HRH4, HTR1B, HTR1D, HTR1F,
HTR2A, HTR2C, HTR6, HTR7, IGF2R, IL2, KCTD12, KCTD16, KCTD8, LGR4, LGR6, LOC112268384, LOC124905359, LPAR3, LPAR5, LTB4R2, MC1R, MC3R, MC4R, MC5R, MTNR1A, NLRP6, NPFFR1, NPR1, NPR3,
NPSR1, NPY1R, NPY4R2, NTSR2, OPRK1, OPRL1, OR10A2, OR10A3, OR10A4, OR10A5, OR10A6, OR10A7, OR10AC1, OR10AD1, OR10AG1, OR10C1, OR10D3, OR10D4P, OR10G2, OR10G3, OR10G4, OR10G6, OR10G7, OR10G8, OR10G9,
OR10H1, OR10H2, OR10H3, OR10H4, OR10H5, OR10J3, OR10J4, OR10J5, OR10J6P, OR10K1, OR10K2, OR10P1, OR10Q1, OR10R2, OR10S1, OR10T2, OR10V1, OR10W1, OR10X1, OR10Z1, OR11A1, OR11G2, OR11H1, OR11H12, OR11H2,
OR11H4, OR11H6, OR11H7, OR11L1, OR12D1, OR12D2, OR12D3, OR13A1, OR13C2, OR13C3, OR13C4, OR13C5, OR13C6P, OR13C7, OR13C8, OR13C9, OR13D1, OR13F1, OR13G1, OR13H1, OR13J1, OR14A16, OR14A2, OR14C36, OR14I1,
OR14J1, OR14K1, OR14L1, OR1A1, OR1A2, OR1B1, OR1C1, OR1E1, OR1E2, OR1E3, OR1F1, OR1F12P, OR1F2P, OR1G1, OR1I1, OR1J1, OR1J2, OR1J4, OR1K1, OR1L1, OR1L3, OR1L4, OR1L6, OR1L8, OR1M1,
OR1N1, OR1N2, OR1P1, OR1Q1, OR1R1, OR1S1, OR1S2, OR2A1, OR2A12, OR2A14, OR2A2, OR2A25, OR2A4, OR2A5, OR2A7, OR2AE1, OR2AG1, OR2AG2, OR2AJ1, OR2AK2, OR2AP1, OR2AT4, OR2B11, OR2B2, OR2B3,
OR2B6, OR2B8, OR2C1, OR2C3, OR2D2, OR2D3, OR2F1, OR2F2, OR2G2, OR2G3, OR2G6, OR2H1, OR2H2, OR2I1, OR2J1, OR2J2, OR2J3, OR2K2, OR2L13, OR2L2, OR2L3, OR2L5, OR2L8, OR2M2, OR2M3,
OR2M4, OR2M5, OR2M7, OR2S2, OR2T1, OR2T10, OR2T11, OR2T12, OR2T2, OR2T27, OR2T29, OR2T3, OR2T33, OR2T34, OR2T35, OR2T4, OR2T5, OR2T6, OR2T7, OR2T8, OR2V1, OR2V2, OR2W1, OR2W3, OR2W5,
OR2W6P, OR2Y1, OR2Z1, OR3A1, OR3A2, OR3A3, OR3A4P, OR4A15, OR4A16, OR4A47, OR4A4P, OR4A5, OR4A8, OR4B1, OR4C11, OR4C12, OR4C13, OR4C15, OR4C16, OR4C3, OR4C45, OR4C46, OR4C5, OR4C6, OR4D1,
OR4D10, OR4D11, OR4D2, OR4D5, OR4D6, OR4D9, OR4E1, OR4E2, OR4F15, OR4F16, OR4F17, OR4F21, OR4F4, OR4F5, OR4F6, OR4K1, OR4K13, OR4K14, OR4K15, OR4K17, OR4K2, OR4K3, OR4K5, OR4L1, OR4M1,
OR4M2, OR4M2B, OR4N2, OR4N4, OR4N4C, OR4N5, OR4P4, OR4Q2, OR4Q3, OR4S1, OR4S2, OR4X1, OR4X2, OR51A2, OR51A4, OR51A7, OR51B2, OR51B4, OR51B5, OR51B6, OR51C1, OR51D1, OR51E1, OR51E2, OR51F1,
OR51F2, OR51G1, OR51G2, OR51H1, OR51I1, OR51I2, OR51J1, OR51L1, OR51M1, OR51Q1, OR51S1, OR51T1, OR51V1, OR52A1, OR52A4P, OR52A5, OR52B2, OR52B4, OR52B6, OR52D1, OR52E1, OR52E2, OR52E4, OR52E5, OR52E6,
OR52E8, OR52H1, OR52I1, OR52I2, OR52J3, OR52K1, OR52K2, OR52L1, OR52L2P, OR52M1, OR52N1, OR52N2, OR52N4, OR52N5, OR52P1, OR52R1, OR52W1, OR52Z1, OR56A1, OR56A3, OR56A4, OR56A5, OR56B1, OR56B2, OR56B4,
OR5A1, OR5A2, OR5AC1, OR5AC2, OR5AN1, OR5AR1, OR5AS1, OR5AU1, OR5BS1, OR5C1, OR5F1, OR5G3, OR5H1, OR5H14, OR5H15, OR5H2, OR5H6, OR5H8, OR5J2, OR5K1, OR5K2, OR5K3, OR5K4, OR5P2, OR5P3,
OR5V1, OR5W2, OR6A2, OR6B1, OR6B2, OR6B3, OR6C1, OR6C2, OR6C3, OR6C4, OR6C6, OR6C65, OR6C68, OR6C70, OR6C74, OR6C75, OR6C76, OR6F1, OR6J1, OR6K2, OR6K3, OR6K6, OR6M1, OR6N1, OR6N2,
OR6P1, OR6Q1, OR6S1, OR6T1, OR6V1, OR6X1, OR6Y1, OR7A10, OR7A17, OR7A2P, OR7A5, OR7C1, OR7C2, OR7D2, OR7D4, OR7E24, OR7G1, OR7G2, OR7G3, OR8S1, OR9A1P, OR9A2, OR9A4, OR9G1, OR9G9,
OR9H1, OR9K2, PDGFRB, PDGFRL, PPARG, PTGER4, PTGIR, RORB, RXFP1, RXFP2, RXFP4, S1PR5, SCN11A, SLC39A9, SSTR1, SSTR2, SSTR3, TACR1, TACR2, TACR3, TAPT1, TAS1R1, TAS2R1, TAS2R10, TAS2R13,
TAS2R19, TAS2R2, TAS2R20, TAS2R3, TAS2R30, TAS2R31, TAS2R33, TAS2R36, TAS2R38, TAS2R39, TAS2R4, TAS2R40, TAS2R41, TAS2R42, TAS2R45, TAS2R46, TAS2R5, TAS2R50, TAS2R60, TAS2R7, TAS2R8, TAS2R9, TM2D1, TM2D2, TM2D3,
TMEM145, UTS2R, VIPR2, VN1R1, VN1R17P, VN1R2, VN1R3, VN1R4, VN1R5, ZNF219

Genes annotated directly: involved in, IEA; IBA (120):
- OR9I1 (olfactory receptor family 9 subfamily I member 1)
- GNG10 (G protein subunit gamma 10)
- HCAR2 (hydroxycarboxylic acid receptor 2)
- OR5AP2 (olfactory receptor family 5 subfamily AP member 2)
- OR9Q2 (olfactory receptor family 9 subfamily Q member 2)
- OR8B2 (olfactory receptor family 8 subfamily B member 2)
- OR5I1 (olfactory receptor family 5 subfamily I member 1)
- OR8U1 (olfactory receptor family 8 subfamily U member 1)
- OR8B3 (olfactory receptor family 8 subfamily B member 3)
- MLNR (motilin receptor)
- GNG3 (G protein subunit gamma 3)
- OR8A1 (olfactory receptor family 8 subfamily A member 1)
- OR8D4 (olfactory receptor family 8 subfamily D member 4)
- OR8J1 (olfactory receptor family 8 subfamily J member 1)
- P2RY6 (pyrimidinergic receptor P2Y6)
- GNG11 (G protein subunit gamma 11)
- OR5T3 (olfactory receptor family 5 subfamily T member 3)
- OR8G1 (olfactory receptor family 8 subfamily G member 1)
- OR8D2 (olfactory receptor family 8 subfamily D member 2)
- OR5M3 (olfactory receptor family 5 subfamily M member 3)
- OR5M10 (olfactory receptor family 5 subfamily M member 10)
- OR8B4 (olfactory receptor family 8 subfamily B member 4)
- OR8J3 (olfactory receptor family 8 subfamily J member 3)
- FFAR4 (free fatty acid receptor 4)
- GNG14 (G protein subunit gamma 14)
- P2RY8 (P2Y receptor family member 8)
- MRGPRG (MAS related GPR family member G)
- OR5B17 (olfactory receptor family 5 subfamily B member 17)
- ADORA1 (adenosine A1 receptor)
- OR8U8 (olfactory receptor family 8 subfamily U member 8)
- OR8U9 (olfactory receptor family 8 subfamily U member 9)
- F2RL3 (F2R like thrombin or trypsin receptor 3)
- OR8H2 (olfactory receptor family 8 subfamily H member 2)
- HCAR1 (hydroxycarboxylic acid receptor 1)
- GNG5B (G protein subunit gamma 5B)
- ARHGEF1 (Rho guanine nucleotide exchange factor 1)
- OR8J2 (olfactory receptor family 8 subfamily J member 2 (gene/pseudogene))
- OXTR (oxytocin receptor)
- BDKRB1 (bradykinin receptor B1)
- P2RY13 (purinergic receptor P2Y13)
- OR5B12 (olfactory receptor family 5 subfamily B member 12)
- GPR45 (G protein-coupled receptor 45)
- MRGPRD (MAS related GPR family member D)
- GNG13 (G protein subunit gamma 13)
- OR8K3 (olfactory receptor family 8 subfamily K member 3 (gene/pseudogene))
- OR8D1 (olfactory receptor family 8 subfamily D member 1)
- OPN5 (opsin 5)
- OPN1MW3 (opsin 1, medium wave sensitive 3)
- P2RY4 (pyrimidinergic receptor P2Y4)
- PROKR1 (prokineticin receptor 1)
- MRGPRF (MAS related GPR family member F)
- OR5D13 (olfactory receptor family 5 subfamily D member 13)
- OR8B12 (olfactory receptor family 8 subfamily B member 12)
- OR8B8 (olfactory receptor family 8 subfamily B member 8)
- OR5D18 (olfactory receptor family 5 subfamily D member 18)
- GPR63 (G protein-coupled receptor 63)
- OR8K1 (olfactory receptor family 8 subfamily K member 1)
- GNG4 (G protein subunit gamma 4)
- P2RY10 (P2Y receptor family member 10)
- OPN1SW (opsin 1, short wave sensitive)
- OR5B3 (olfactory receptor family 5 subfamily B member 3)
- OR5L2 (olfactory receptor family 5 subfamily L member 2)
- ACKR5 (atypical chemokine receptor 5)
- OR5M11 (olfactory receptor family 5 subfamily M member 11)
- OR5M1 (olfactory receptor family 5 subfamily M member 1)
- MRGPRX4 (MAS related GPR family member X4)
- MRGPRX3 (MAS related GPR family member X3)
- LPAR4 (lysophosphatidic acid receptor 4)
- GNG7 (G protein subunit gamma 7)
- OR8K5 (olfactory receptor family 8 subfamily K member 5)
- OR9G4 (olfactory receptor family 9 subfamily G member 4)
- OR5M9 (olfactory receptor family 5 subfamily M member 9)
- OR5AK2 (olfactory receptor family 5 subfamily AK member 2)
- GPR141 (G protein-coupled receptor 141)
- OR5D16 (olfactory receptor family 5 subfamily D member 16)
- F2RL2 (coagulation factor II thrombin receptor like 2)
- OPN1MW2 (opsin 1, medium wave sensitive 2)
- OR5D14 (olfactory receptor family 5 subfamily D member 14)
- GPR174 (G protein-coupled receptor 174)
- OPN4 (opsin 4)
- GNG12 (G protein subunit gamma 12)
- OR5B2 (olfactory receptor family 5 subfamily B member 2)
- TAAR3P (trace amine associated receptor 3, pseudogene)
- OR8H3 (olfactory receptor family 8 subfamily H member 3)
- OR8I2 (olfactory receptor family 8 subfamily I member 2)
- MRGPRX2 (MAS related GPR family member X2)
- GPR142 (G protein-coupled receptor 142)
- OR5L1 (olfactory receptor family 5 subfamily L member 1)
- OR5D3 (olfactory receptor family 5 subfamily D member 3)
- BRS3 (bombesin receptor subtype 3)
- OR5T2 (olfactory receptor family 5 subfamily T member 2)
- GNG2 (G protein subunit gamma 2)
- OR5AL1 (olfactory receptor family 5 subfamily AL member 1 (gene/pseudogene))
- OXER1 (oxoeicosanoid receptor 1)
- OR5T1 (olfactory receptor family 5 subfamily T member 1)
- MRGPRE (MAS related GPR family member E)
- MRGPRX1 (MAS related GPR family member X1)
- MTNR1B (melatonin receptor 1B)
- OR5B21 (olfactory receptor family 5 subfamily B member 21)
- P2RY2 (purinergic receptor P2Y2)
- AVPR2 (arginine vasopressin receptor 2)
- OR8H1 (olfactory receptor family 8 subfamily H member 1)
- LPAR6 (lysophosphatidic acid receptor 6)
- OR5AK3P (olfactory receptor family 5 subfamily AK member 3 pseudogene)
- OR8G2P (olfactory receptor family 8 subfamily G member 2 pseudogene)
- OR8U3 (olfactory receptor family 8 subfamily U member 3)
- PROKR2 (prokineticin receptor 2)
- CCKAR (cholecystokinin A receptor)
- GPR20 (G protein-coupled receptor 20)
- OR9Q1 (olfactory receptor family 9 subfamily Q member 1)
- OR5M8 (olfactory receptor family 5 subfamily M member 8)
- OR8G3 (olfactory receptor family 8 subfamily G member 3 (gene/pseudogene))
- GPR150 (G protein-coupled receptor 150)
- GPR152 (G protein-coupled receptor 152)
- OR8G5 (olfactory receptor family 8 subfamily G member 5)
- GPR21 (G protein-coupled receptor 21)
- OPN1LW (opsin 1, long wave sensitive)
- GNRHR2 (gonadotropin releasing hormone receptor 2 (pseudogene))
- GPR22 (G protein-coupled receptor 22)
- GPR135 (G protein-coupled receptor 135)

Genes annotated directly: involved in, IBA (16):
CGB1, CGB2, CGB3, CGB7, DEPTOR, GNB4, GPHB5, KISS1, PLCE1, PREX1, RAMP1, RAMP2, RAMP3, RGS7BP, RGS9BP, TPRA1

Genes annotated directly: involved in, TAS (19):
RGS21, RGS10, GRK6, RGS2, PDE4A, RGS12, PLCB4, GRK5, RGS5, PDE3B, RGS8, PDE3A, RGS13, ECE1, RGS4, ECE2, RGS18, RGS14, NLN

Genes annotated directly: involved in, TAS; IEA (5):
RGS20, RGS9, GNAS, RGS3, RGS17

Genes annotated directly: involved in, TAS; IBA (4):
PLCB1, GRK3, GRK2, PLCB2

Shown not to apply (3):
- LANCL1 : involved in, IDA PMID:10944443
- NPY6RP (neuropeptide Y receptor Y6, pseudogene)
- GPR42 : involved in, IDA PMID:12496283

Complexes and other annotated entities (10):
- Follicle Stimulating Hormone, type 1 receptor complex: involved in, NAS PMID:35002517
- Amylin receptor 2 complex: involved in, IEA
- Phosphatidylinositol 3-kinase complex class IB, p110gamma/p87: involved in, EXP PMID:10358071
- Chemerin-CMKLR2 receptor-ligand complex: involved in, IEA
- Phosphatidylinositol 3-kinase complex class IB, p110gamma/p101: involved in, EXP PMID:10358071
- Chemerin-CMKLR1 receptor-ligand complex: involved in, IEA
- Amylin receptor 1 complex: involved in, IEA
- CXCL8-CXCR1 receptor-ligand complex: involved in, NAS PMID:37433790
- GPR88-Gi1 signaling complex: involved in, NAS PMID:35501348
- CXCL8-CXCR2 receptor-ligand complex: involved in, NAS PMID:37433790

Further genes annotated to more specific terms (226):
ABL1, ABL2, ACE, ACKR1, ACTN2, ADCY1, ADCY10, ADCY2, ADCY3, ADCY4, ADCY5, ADCY6, ADCY7, ADCY8, ADCY9, ADCYAP1, ADISSP, ADM, ADM2, ADM5, AGRN, AGRP, AGTRAP, AHCYL1, AKAP5,
AKAP6, ALOX15B, ANO1, ANXA1, APLN, ARRB2, AZU1, BCAR3, CA2, CACNA1D, CALCA, CALCB, CAMK2A, CAV1, CCK, CCL1, CCL11, CCL13, CCL14, CCL15, CCL16, CCL18, CCL19, CCL22, CCL24,
CCL26, CCL3, CCL3L1, CCL4, CCL4L1, CCL7, CCL8, CDC42, CDK5R1, CHGA, CIB1, CORT, CPE, CRH, CXCL11, CXCL13, CXCL17, CXCL6, DGKA, DGKB, DGKD, DGKE, DGKG, DGKH, DGKI,
DGKK, DGKZ, ECEL1, ECRG4, EDN2, ENTREP1, EREG, ESR1, EZR, FBN1, FBXW7-AS1, FLNA, FOXC1, FYN, GAL, GAP43, GHRH, GIP, GLRA1, GLRA2, GLRB, GP1BA, GPHA2, GRID1, GRIK3,
GRK1, GRP, HCRT, HOMER1, HOMER2, HOMER3, HPGD, IAPP, INSL3, IQGAP2, ITPR1, ITPR2, JAK2, KCNQ1, LHB, LMBRD2, LYN, MAPK1, MAPK7, MARCO, MFSD2B, MIR143, MIR145, MPL, NMB,
NPFF, NPPA, NPPB, NPS, NPVF, NPY6RP, NTS, NXPH2, NXPH3, NXPH4, ORAI1, OXSR1, PALM, PARD3, PAX8, PDE2A, PDE4D, PDE6A, PDE6B, PDE6C, PDE6H, PDYN, PENK, PF4, PLA2G2A,
PLCD1, PLCH2, PLEK, PLPP1, PNOC, POMC, PPY, PRKACA, PRKACB, PRKACG, PRKAR1A, PRKAR1B, PRKAR2A, PRKAR2B, PRKCB, PRKCG, PRKD1, PRKD2, PRKD3, PRKX, PSAP, PSAPL1, PTH2, PTK2B, PYY3,
QRFP, RAC1, RAP1A, RAP1B, RAPGEF3, RASGRP4, RBM15, RELA, RIMS2, RIT2, SAG, SCG5, SCT, SELE, SH2B3, SIGMAR1, SIX1, SLC1A1, SLC26A6, SMO, SORCS1, SORCS2, SORCS3, SORL1, SPHK1,
SPHK2, SPNS2, SRC, STAT5A, STK39, TAC3, TAC4, TCP11, TFF2, TGM2, THPO, TREM2, TRH, TRPM1, TTC1, UCN2, UCN3, VEGFA, VPS54, WASF2, WBP1L, WNK1, WNT5A, XCL1, XCL2,
ZDHHC21

Identifier: GO:0007186
Synonyms: G protein coupled receptor protein signaling pathway; G protein coupled receptor protein signalling pathway; G-protein coupled receptor protein signal transduction; G-protein coupled receptor protein signaling pathway; G-protein coupled receptor signalling pathway; G-protein-coupled receptor protein signalling pathway
Parent terms: is a signal transduction
Child terms with annotated genes: sphingosine-1-phosphate receptor signaling pathway (17); G protein-coupled receptor signaling pathway, coupled to cyclic nucleotide second messenger (55); adenylate cyclase-modulating G protein-coupled receptor signaling pathway (273); phospholipase C-activating G protein-coupled receptor signaling pathway (156); G protein-coupled dopamine receptor signaling pathway (19); G protein-coupled acetylcholine receptor signaling pathway (20); G protein-coupled glutamate receptor signaling pathway (14); tachykinin receptor signaling pathway (9); neuropeptide signaling pathway (105); G protein-coupled opsin signaling pathway (15); phospholipase C-inhibiting G protein-coupled receptor signaling pathway (2); phospholipase D-activating G protein-coupled receptor signaling pathway (2); bombesin receptor signaling pathway (2); G protein-coupled purinergic receptor signaling pathway (7); G protein-coupled opioid receptor signaling pathway (10); angiotensin-activated signaling pathway (16); somatostatin receptor signaling pathway (6); cannabinoid signaling pathway (4); complement component C5a signaling pathway (3); cholecystokinin signaling pathway (3); gastric inhibitory peptide signaling pathway (2); thromboxane A2 signaling pathway (1); thyroid-stimulating hormone signaling pathway (2); follicle-stimulating hormone signaling pathway (3); luteinizing hormone signaling pathway (3); apelin receptor signaling pathway (3); leukotriene signaling pathway (5); chemokine-mediated signaling pathway (84); thrombin-activated receptor signaling pathway (11); adrenergic receptor signaling pathway (22); endothelin receptor signaling pathway (12); G protein-coupled receptor signaling pathway involved in heart process (1); calcitonin family receptor signaling pathway (12); G protein-coupled serotonin receptor signaling pathway (19); Rho-activating G protein-coupled receptor signaling pathway (7)
